Organism: Mus musculus
Source: Gene Ontology annotations
Aspect: molecular function
Evidence codes: IBA biological aspect of ancestor; IDA direct assay; IEA electronic annotation; IMP mutant phenotype; ISO sequence orthology; ISS sequence or structural similarity

Genes annotated directly (16):
- Apex1 (apurinic/apyrimidinic endonuclease 1): enables, ISS; IEA; ISO
- Aplf (aprataxin and PNKP like factor): enables, IEA; ISS; ISO
- Eri1 (exoribonuclease 1): enables, ISS; ISO
- Exd2: enables, IEA; ISS; ISO
- Exosc10 (exosome component 10): enables, IEA
- Mre11a (MRE11A homolog A, double strand break repair nuclease): enables, ISS; IEA; ISO
- Pold1 (polymerase (DNA directed), delta 1, catalytic subunit): enables, IMP PMID:12429860
- Polg (polymerase (DNA directed), gamma): enables, ISO
- Rad50 (RAD50 double strand break repair protein): contributes to, ISO
- Rad9a (RAD9 checkpoint clamp component A): enables, ISO
- Rexo2: enables, ISS; IEA; ISO; ISO PMID:10851236
- Rexo4: enables, IEA; ISO
- Trex1: enables, IMP PMID:15254239; IEA; ISS; ISO
- Trex2: enables, IEA
- Trir (telomerase RNA component interacting RNase): enables, IEA; ISS; IBA; ISO
- Wrn (Werner syndrome RecQ like helicase): enables, IDA PMID:10871373; IEA; ISO; ISS

Shown not to apply (1):
- Exd1: enables, ISS

Further genes annotated to more specific terms (36):
Apex2, Cnot1, Cnot2, Cnot6, Cnot6l, Cnot7, Cnot8, Dis3, Dis3l, Dis3l2, Eri2, Eri3, Helz2, Isg20, Isg20l2, Meiob, Myg1, Nme1, Nme5, Nme7, Nme8, Noct, Pan2, Pan3, Parn,
Pde12, Pnldc1, Pnpt1, Pole, Polrmt, Supv3l1, Tatdn1, Tatdn3, Toe1, Usb1, Xrn2

GO term: 3'-5' exonuclease activity
Catalysis of the hydrolysis of ester linkages within nucleic acids by removing nucleotide residues from the 3' end.
Identifier: GO:0008408
Synonyms: 3'-5'-exonuclease activity
Parent terms: is a exonuclease activity
Child terms with annotated genes: 3'-5'-RNA exonuclease activity (31); 3'-5'-DNA exonuclease activity (19)
